# protein transport along microtubule

Organism: Rattus norvegicus
Source: Gene Ontology annotations
Aspect: biological process
Evidence codes: IDA direct assay; IEA electronic annotation; ISO sequence orthology

The directed movement of a protein along a microtubule, mediated by motor proteins.

Genes annotated directly (3):
- Kif1a (kinesin family member 1A): involved in, IDA PMID:19338388
- Clip3 (CAP-GLY domain containing linker protein 3): involved in, IEA; ISO
- Camsap3 (calmodulin regulated spectrin-associated protein family, member 3): involved in, IEA; ISO

Further genes annotated to more specific terms (16):
Spag17 Neto1 Cttn Mapk8ip3 Hspb1 Kif5c Kif5a Dtnbp1 Kif5b Bloc1s6 Cep131 Rab27b Mecp2 Myo5a Map1a Dlg2

Identifier: GO:0098840
Parent terms: is a intracellular protein transport; is a transport along microtubule; is a microtubule-based protein transport
Child terms with annotated genes: axo-dendritic protein transport (14); intramanchette transport (2)
